GO term: high-affinity lysine transmembrane transporter activity
Species: Macaca mulatta
Database: Gene Ontology annotations
Description: Enables the transfer of lysine from one side of a membrane to the other. In high-affinity transport the transporter is able to bind the solute even if it is only present at very low concentrations.
Identifier: GO:0005292
Synonyms: high affinity lysine transmembrane transporter activity
Parent terms: is a high-affinity basic amino acid transmembrane transporter activity; is a L-lysine transmembrane transporter activity
Aspect: molecular function
Evidence codes: IBA biological aspect of ancestor; IEA electronic annotation

Genes annotated directly (1):
- SLC25A29 (solute carrier family 25 member 29): enables, IBA; IEA
